positive regulation of lipase activity (GO:0060193)
Rattus norvegicus, miEAA, GO Annotations indirect mature

microRNAs (4):
rno-miR-10b-5p, rno-miR-133a-5p, rno-miR-138-5p, rno-miR-141-3p
